Organism: Mus musculus
Source: MouseCyc, ConsensusPathDB

Genes (6):
- Arg1 (arginase, liver)
- Arg2 (arginase type II)
- Oat (ornithine aminotransferase)
- Pycr1 (pyrroline-5-carboxylate reductase 1)
- Pycr2 (pyrroline-5-carboxylate reductase family, member 2)
- Pycr3 (pyrroline-5-carboxylate reductase 3)

Pathway: arginine degradation VI (arginase 2 pathway)
